Fibronectin type III domain containing
Homo sapiens, HGNC gene groups

Identifier: HGNC group 555
Child terms with annotated genes: Myosin binding proteins (MYBP) (8); EPH receptors (EPH) (14); Contactins (CNTN) (6); Tenascins (TN) (4)

Members (128):
LRFN3, L1CAM, PTPRG, COL20A1, TTN, INSR, FSD1L, COL12A1, IL31RA, IL12RB1, CDON, ITGB4, TRIM67, LRFN4, PTPRZ1, MERTK, FLRT2, CRLF3, IL7R, SORL1, ATF7IP, USH2A, OBSCN, CHL1, ASTN2,
FNDC7, CSF3R, PTPRK, PHYHIPL, PTPRU, NCAM1, COL14A1, FSD1, FNDC8, FNDC3A, IL6ST, INSRR, MPL, PTPRH, ANKFN1, LRFN2, ROBO1, LRRN3, NPHS1, PTPRQ, TRIM42, PTPRS, KALRN, SDK2, FNDC9,
MID1, ELFN1, FN1, FNDC1, CNTFR, ROS1, PTPRO, FLRT1, CMYA5, ATF7IP2, ABI3BP, LIFR, PTPRD, NRCAM, DSCAM, PTPRJ, ROBO3, IGF1R, CSF2RB, OSMR, IGFN1, IGSF9, FSD2, DCC, GHR,
TSPOAP1, NCAM2, ELFN2, TRIM36, PTPRM, CRLF2, IL12RB2, FANK1, PTPRB, FNDC3B, LRRN4, EGFLAM, IGDCC3, LRFN5, BOC, ANOS1, IGSF9B, DSCAML1, FNDC4, PTPRC, SDK1, ROBO2, TEK, SNED1, MYLK,
FLRT3, IGDCC4, AXL, LRIT1, NEO1, COL7A1, CRLF1, TIE1, IGSF22, NFASC, IFNGR2, EBI3, IL27RA, VWA1, LRFN1, TRIM9, ASTN1, MID2, FNDC5, IL20RB, PTPRT, LRRN4CL, ROBO4, PTPRF, EPOR,
IL2RG, TYRO3, PRTG

Further genes annotated to more specific terms (32):
CNTN1, CNTN2, CNTN3, CNTN4, CNTN5, CNTN6, EPHA1, EPHA10, EPHA2, EPHA3, EPHA4, EPHA5, EPHA6, EPHA7, EPHA8, EPHB1, EPHB2, EPHB3, EPHB4, EPHB6, MYBPC1, MYBPC2, MYBPC3, MYBPH, MYBPHL,
MYOM1, MYOM2, MYOM3, TNC, TNN, TNR, TNXB
